GO term: positive regulation of biomineral tissue development
Species: Rattus norvegicus
Database: Gene Ontology annotations
Description: Any process that activates or increases the frequency, rate or extent of biomineral tissue development, the formation of hard tissues that consist mainly of inorganic compounds.
Identifier: GO:0070169
Parent terms: is a positive regulation of developmental process; is a regulation of biomineral tissue development
Regulates: positively regulates biomineral tissue development
Child terms with annotated genes: positive regulation of bone mineralization (47); positive regulation of tooth mineralization (8)
Aspect: biological process
Evidence codes: IEA electronic annotation; ISO sequence orthology; ISS sequence or structural similarity

Genes annotated directly (5):
- Amtn (amelotin): involved in, IEA; ISO
- Cebpb (CCAAT/enhancer binding protein beta): acts upstream of or within, ISO
- Odaph (odontogenesis associated phosphoprotein): involved in, ISS; ISO
- Fbxo5 (F-box protein 5): involved in, ISO
- Atf4 (activating transcription factor 4): acts upstream of or within, ISO

Further genes annotated to more specific terms (52):
Tfap2a, Ccn1, Dspp, Slc20a2, Bmpr2, Osr1, Asxl2, Fzd9, Mef2c, P2rx7, Adgrv1, Ptger2, Pth, Wnt6, Bmp4, Cd276, Acvr1, Alox5, Cftr, Fgfr3, Tent5a, Mia3, Adrb2, Csf1r, Osr2,
Ptn, Actn3, Bmp6, Slc4a2, Wnt10b, Isg15, Pla2g4a, Acvr2a, Pkdcc, Gpm6b, Fbn2, Kl, Bmp2, Ano6, Slc8a1, Bmpr1b, Acvr2b, Smad3, Bmp7, Wnt4, Tmem119, Fam20c, Bmpr1a, Nell1, Atp2b1,
Enam, Atraid
